Organism: Homo sapiens
Source: GenCC gene-disease validity submissions

Genes (1):
- HEXB (hexosaminidase subunit beta): supportive (autosomal recessive, Orphanet) PMID:20798201

Disease: Sandhoff disease, juvenile form
Identifier: MONDO:0017722
